Organism: Drosophila melanogaster
Source: Alliance of Genome Resources disease annotations
Evidence codes: IEA electronic annotation

Associated genes (3):
- CG31007 (uncharacterized protein): implicated via orthology, IEA based on CHCHD10 (Hsa), MIX17 (Sce)
- CG31008 (uncharacterized protein): implicated via orthology, IEA based on MIX17 (Sce)
- Chchd2 (Coiled-coil-helix-coiled-coil-helix domain containing 2): implicated, CEC (Chchd2<null>) PMID:39131911; CEA (P{UAS-Chchd2.S81L.FLAG}unspecified) PMID:33772006; CEA (P{UAS-Chchd2.PA.S81L.V5}unspecified) PMID:31907391 | implicated via orthology, IEA based on CHCHD10 (Hsa), CHCHD2 (Hsa), MIX17 (Sce)

Disease: frontotemporal dementia and/or amyotrophic lateral sclerosis 2
An amyotrophic lateral sclerosis that has material basis in mutation in the CHCHD10 gene on chromosome 22. It is characterized by adult onset of either frontotemporal dementia and/or amyotrophic lateral sclerosis.
Identifier: DOID:0060214
Synonyms: FTDALS2
Parent terms: is a Frontotemporal Dementia and/or Amyotrophic Lateral Sclerosis
